Organism: Homo sapiens
Source: Enrichr library Virus-Host PPI P-HIPSTer 2020
Set type: human proteins that interact, or are predicted to interact, with a virus or viral protein
Resource: http://phipster.org/

Genes (20):
- PFAS (phosphoribosylformylglycinamidine synthase)
- VCP (valosin containing protein)
- ATM (ATM serine/threonine kinase)
- BRCA1 (BRCA1 DNA repair associated)
- VCAM1 (vascular cell adhesion molecule 1)
- SFN (stratifin)
- CTNNB1 (catenin beta 1)
- SRC (SRC proto-oncogene, non-receptor tyrosine kinase)
- ELAVL1 (ELAV like RNA binding protein 1)
- STAT1 (signal transducer and activator of transcription 1)
- RAD23B (RAD23 nucleotide excision repair protein B)
- YWHAZ (tyrosine 3-monooxygenase/tryptophan 5-monooxygenase activation protein zeta)
- YWHAG (tyrosine 3-monooxygenase/tryptophan 5-monooxygenase activation protein gamma)
- YWHAH (tyrosine 3-monooxygenase/tryptophan 5-monooxygenase activation protein eta)
- ARHGEF4 (Rho guanine nucleotide exchange factor 4)
- YWHAB (tyrosine 3-monooxygenase/tryptophan 5-monooxygenase activation protein beta)
- GRB2 (growth factor receptor bound protein 2)
- STAT3 (signal transducer and activator of transcription 3)
- YWHAQ (tyrosine 3-monooxygenase/tryptophan 5-monooxygenase activation protein theta)
- YWHAE (tyrosine 3-monooxygenase/tryptophan 5-monooxygenase activation protein epsilon)

Gene list: Cyclovirus PK5006 capsid protein (gene: cap)
